# Cranioectodermal Dysplasia

Organism: Homo sapiens
Source: Harmonizome dataset DisGeNET Gene-Disease Associations
Set type: disease
Association: gene-disease associations curated from genetic association studies
Measurement: genetic association by data aggregation from genome-wide association and other genetic association studies

Genes (11):
ANKH, DPH1, IFT122, IFT140, IFT43, IFT52, SPAG17, TGFB1, TULP4, WDR19, WDR35

Link: https://www.disgenet.org/browser/0/1/0/C3150874
